Organism: Caenorhabditis elegans
Source: Gene Ontology annotations
Aspect: biological process
Evidence codes: IEA electronic annotation

Genes annotated directly (2):
- gpdh-1: involved in, IEA
- gpdh-2: involved in, IEA

GO term: glycerol-3-phosphate catabolic process
The chemical reactions and pathways resulting in the breakdown of glycerol-3-phosphate, a phosphoric monoester of glycerol.
Identifier: GO:0046168
Synonyms: glycerol-3-phosphate breakdown; glycerol-3-phosphate catabolism; glycerol-3-phosphate degradation
Parent terms: is a glycerol-3-phosphate metabolic process; is a organophosphate catabolic process; is a carbohydrate derivative catabolic process
